microRNA set: regulation of muscle organ development (GO:0048634)
Species: Mus musculus
Database: miEAA, GO Annotations indirect mature

microRNAs (10):
mmu-miR-1907, mmu-miR-3059-5p, mmu-miR-712-5p, mmu-miR-15a-5p, mmu-miR-15b-5p, mmu-miR-503-5p, mmu-miR-322-5p, mmu-miR-16-5p, mmu-miR-195a-5p, mmu-miR-497a-5p
